BL4773 (MTOR)
Homo sapiens, Harmonizome dataset NURSA Protein Complexes

Set type: protein complex
Association: protein-protein complex associations by identification of protein in complex recovered using IP-MS
Measurement: protein complex by immuno-precipitation followed by mass spectrometry

Genes (136):
- ACTG1 (actin gamma 1)
- ACTG2 (actin gamma 2, smooth muscle)
- ANXA2 (annexin A2)
- ARAP2 (ArfGAP with RhoGAP domain, ankyrin repeat and PH domain 2)
- ARHGEF2 (Rho/Rac guanine nucleotide exchange factor 2)
- CAPZB (capping actin protein of muscle Z-line subunit beta)
- CARMIL1 (capping protein regulator and myosin 1 linker 1)
- CCAR2 (cell cycle and apoptosis regulator 2)
- CCDC38 (coiled-coil domain containing 38)
- CCT2 (chaperonin containing TCP1 subunit 2)
- CCT3 (chaperonin containing TCP1 subunit 3)
- CCT4 (chaperonin containing TCP1 subunit 4)
- CCT5 (chaperonin containing TCP1 subunit 5)
- CCT7 (chaperonin containing TCP1 subunit 7)
- CCT8 (chaperonin containing TCP1 subunit 8)
- CDC6 (cell division cycle 6)
- CETN2 (centrin 2)
- CLASP2 (cytoplasmic linker associated protein 2)
- CLINT1 (clathrin interactor 1)
- CLIP1 (CAP-Gly domain containing linker protein 1)
- CNTROB (centrobin, centriole duplication and spindle assembly protein)
- COPZ1 (coat protein complex I subunit zeta 1)
- DARS1 (aspartyl-tRNA synthetase 1)
- DDB1 (damage specific DNA binding protein 1)
- DDX17 (DEAD-box helicase 17)
- DDX3Y (DEAD-box helicase 3 Y-linked)
- DDX5 (DEAD-box helicase 5)
- DHX9 (DExH-box helicase 9)
- DLAT (dihydrolipoamide S-acetyltransferase)
- DSG1 (desmoglein 1)
- EEF1A1 (eukaryotic translation elongation factor 1 alpha 1)
- EEF1A2 (eukaryotic translation elongation factor 1 alpha 2)
- EEF1D (eukaryotic translation elongation factor 1 delta)
- EEF1G (eukaryotic translation elongation factor 1 gamma)
- EIF3B (eukaryotic translation initiation factor 3 subunit B)
- EIF4A2 (eukaryotic translation initiation factor 4A2)
- ENAH (ENAH actin regulator)
- EPRS1 (glutamyl-prolyl-tRNA synthetase 1)
- FLNA (filamin A)
- FOXN4 (forkhead box N4)
- GCN1 (GCN1 activator of EIF2AK4)
- GOLGA3 (golgin A3)
- GTF2IRD2B (GTF2I repeat domain containing 2B)
- H2BC10 (H2B clustered histone 10)
- H4C1 (H4 clustered histone 1)
- HLTF (helicase like transcription factor)
- HNRNPA2B1 (heterogeneous nuclear ribonucleoprotein A2/B1)
- HNRNPK (heterogeneous nuclear ribonucleoprotein K)
- HNRNPM (heterogeneous nuclear ribonucleoprotein M)
- HNRNPU (heterogeneous nuclear ribonucleoprotein U)
- HRNR (hornerin)
- HSP90AA1 (heat shock protein 90 alpha family class A member 1)
- HSP90AB1 (heat shock protein 90 alpha family class B member 1)
- HSPA1B (heat shock protein family A (Hsp70) member 1B)
- HSPA1L (heat shock protein family A (Hsp70) member 1 like)
- HSPA2 (heat shock protein family A (Hsp70) member 2)
- HSPA5 (heat shock protein family A (Hsp70) member 5)
- HSPA6 (heat shock protein family A (Hsp70) member 6)
- HSPA8 (heat shock protein family A (Hsp70) member 8)
- HSPB1 (heat shock protein family B (small) member 1)
- IARS1 (isoleucyl-tRNA synthetase 1)
- IGF2BP1 (insulin like growth factor 2 mRNA binding protein 1)
- KARS1 (lysyl-tRNA synthetase 1)
- KIF11 (kinesin family member 11)
- LARS1 (leucyl-tRNA synthetase 1)
- LMNA (lamin A/C)
- LOC100130283 (uncharacterized LOC100130283)
- LRRC40 (leucine rich repeat containing 40)
- MAPKAP1 (MAPK associated protein 1)
- MARS1 (methionyl-tRNA synthetase 1)
- MATR3 (matrin 3)
- MEF2A (myocyte enhancer factor 2A)
- MEF2D (myocyte enhancer factor 2D)
- MLST8 (MTOR associated protein MLST8)
- MTOR (mechanistic target of rapamycin kinase)
- N4BP2L2 (NEDD4 binding protein 2 like 2)
- NAP1L4 (nucleosome assembly protein 1 like 4)
- NAT10 (N-acetyltransferase 10)
- NUCLEOLIN (nucleolin multifunctional protein)
- NUMA1 (nuclear mitotic apparatus protein 1)
- OPTN (optineurin)
- PABPC4 (poly(A) binding protein cytoplasmic 4)
- PCM1 (pericentriolar material 1)
- PDHX (pyruvate dehydrogenase complex component X)
- POLDIP3 (DNA polymerase delta interacting protein 3)
- PRDX1 (peroxiredoxin 1)
- PRKDC (protein kinase, DNA-activated, catalytic subunit)
- PRPF19 (pre-mRNA processing factor 19)
- PUM1 (pumilio RNA binding family member 1)
- RAD23B (RAD23 nucleotide excision repair protein B)
- RARS1 (arginyl-tRNA synthetase 1)
- RBBP7 (RB binding protein 7, chromatin remodeling factor)
- RBM17 (RNA binding motif protein 17)
- RFC2 (replication factor C subunit 2)
- RFC3 (replication factor C subunit 3)
- RFC5 (replication factor C subunit 5)
- RICTOR (RPTOR independent companion of MTOR complex 2)
- RNF216 (ring finger protein 216)
- RPA1 (replication protein A1)
- RPA2 (replication protein A2)
- RPL24 (ribosomal protein L24)
- RPS27A (ribosomal protein S27a)
- RUVBL1 (RuvB like AAA ATPase 1)
- RUVBL2 (RuvB like AAA ATPase 2)
- SEC16A (SEC16 homolog A, endoplasmic reticulum export factor)
- SF3A1 (splicing factor 3a subunit 1)
- SHC2 (SHC adaptor protein 2)
- SMARCA4 (SWI/SNF related BAF chromatin remodeling complex subunit ATPase 4)
- SMARCE1 (SWI/SNF related BAF chromatin remodeling complex subunit E1)
- SMC2 (structural maintenance of chromosomes 2)
- SNRPD3 (small nuclear ribonucleoprotein D3 polypeptide)
- SRRM2 (serine/arginine repetitive matrix 2)
- SYNCRIP (synaptotagmin binding cytoplasmic RNA interacting protein)
- TKT (transketolase)
- TMEM67 (transmembrane protein 67)
- TOP2A (DNA topoisomerase II alpha)
- TRIM16 (tripartite motif containing 16)
- TRIP13 (thyroid hormone receptor interactor 13)
- TUBA1B (tubulin alpha 1b)
- TUBA1C (tubulin alpha 1c)
- TUBA3E (tubulin alpha 3e)
- TUBA4A (tubulin alpha 4a)
- TUBB (tubulin beta class I)
- TUBB2A (tubulin beta 2A class IIa)
- TUBB4B (tubulin beta 4B class IVb)
- TUBB6 (tubulin beta 6 class V)
- TUBB7P (tubulin beta 7 pseudogene)
- UBA52 (ubiquitin A-52 residue ribosomal protein fusion product 1)
- UBAP2L (ubiquitin associated protein 2 like)
- VASP (vasodilator stimulated phosphoprotein)
- VAT1 (vesicle amine transport 1)
- VIM (vimentin)
- WRNIP1 (WRN helicase interacting protein 1)
- XPO1 (exportin 1)
- YBX1 (Y-box binding protein 1)
- ZBED3 (zinc finger BED-type containing 3)
